lipid antigen binding (GO:0030882)
Mus musculus, miEAA, GO Annotations indirect mature

microRNAs (8):
- mmu-miR-466i-5p
- mmu-miR-377-3p
- mmu-miR-3100-3p
- mmu-miR-466d-5p
- mmu-miR-542-3p
- mmu-miR-466k
- mmu-miR-181a-5p
- mmu-miR-466l-5p
